# NAD+ catabolic process

Organism: Pseudomonas aeruginosa PAO1
Source: Gene Ontology annotations
Aspect: biological process
Evidence codes: IBA biological aspect of ancestor

The chemical reactions and pathways resulting in the breakdown of nicotinamide adenine dinucleotide (NAD+), a coenzyme that interconverts with its reduced form, NADH, in many redox and catabolic reactions.

Genes annotated directly (1):
- PA1823 (NADH pyrophosphatase): involved in, IBA

Identifier: GO:0019677
Synonyms: NAD (oxidized) catabolic process; NAD (oxidized) catabolism; NAD (reduced) catabolic process; NAD (reduced) catabolism; NAD breakdown; NAD catabolic process
Parent terms: is a purine nucleotide catabolic process; is a pyridine nucleotide catabolic process; is a NAD+ metabolic process
